Organism: Homo sapiens
Source: miEAA, NPInter mature

microRNAs (8):
hsa-miR-1298-5p, hsa-miR-326, hsa-miR-330-3p, hsa-miR-340-5p, hsa-miR-382-5p, hsa-miR-410-3p, hsa-miR-501-3p, hsa-miR-7-2-3p

microRNA set: NONHSAG042555
